spastic paraplegia 70, autosomal recessive
Homo sapiens, GenCC gene-disease validity submissions

Identifier: MONDO:0957221

Genes (1):
- MARS1 (methionyl-tRNA synthetase 1): limited (unknown, Labcorp Genetics (formerly Invitae)) PMID:24482476 PMID:34585293
